actin polymerization or depolymerization
Drosophila melanogaster, Gene Ontology annotations

Assembly or disassembly of actin filaments by the addition or removal of actin monomers from a filament.

Identifier: GO:0008154
Parent terms: is a actin filament organization
Child terms with annotated genes: actin filament polymerization (11); actin filament depolymerization (6)
Aspect: biological process
Evidence codes: IBA biological aspect of ancestor; IMP mutant phenotype

Genes annotated directly (2):
- capt (capulet): involved in, IMP PMID:10847682
- gek (genghis khan): involved in, IMP PMID:9371783

Genes annotated directly: involved in, IBA (5):
- ena (enabled)
- fliI (flightless I)
- Gel (Gelsolin)
- qua (quail)
- Svil (Supervillin)

Further genes annotated to more specific terms (15):
ALiX, Arpc2, Arpc4, CCDC53, Cdc42, CG6873, chic, dia, flr, Mical, psidin, SelR, Strump, tsr, twf
